microRNA set: Chaihu Shugan San
Species: Rattus norvegicus
Database: miEAA, SM2miR mature

microRNAs (12):
rno-miR-135a-5p rno-miR-7a-5p rno-miR-139-5p rno-miR-124-3p rno-miR-130b-3p rno-miR-298-5p rno-miR-212-3p rno-miR-125a-5p rno-miR-182 rno-miR-323-3p rno-miR-15b-5p rno-miR-503-5p
